Organism: Drosophila melanogaster
Source: GTRD 18.06
Method: at least one ChIP-seq meta-cluster of the factor in the promoter, -1000 to +100 bp from the transcription start site

Bound genes (1424):
Cip4, flw, lncRNA:CR45911, CG13982, Scr, CG15172, CG13707, bol, FBgn0259700, Gyc76C, Efa6, Acsl, RhoGAP1A, Nup58, asRNA:CR45525, FBgn0086080, plx, E(bx), Mapmodulin, Synj, CG5569, Phs, toe, mRpS6, FBgn0058178,
jigr1, Sox14, lncRNA:CR45433, TTLL12, CG10479, asRNA:CR43933, Magi, Spn28Db, PDZ-GEF, CG14434, lncRNA:CR44299, tapas, kuz, rdx, hig, fs(1)h, Nadk1a, PolZ2, l(2)k09913, CG7115, gcl, CG33465, B4, Pc, l(1)10Bb,
Tep4, Mulk, Syx16, cib, alpha-Man-IIb, snoRNA:Psi18S-525a, CG32369, CG2691, mtd, CG9921, dpr8, mrt, MED19, bowl, CG6398, Uba1, asRNA:CR44019, UGP, COX6B, CG6329, ATPsynG, mRpS21, AnxB9, Rel, l(3)mbn,
sr, Pym, mEFTu1, corn, l(3)73Ah, CG13326, Msr-110, tow, Asciz, Sirup, Mst85C, Pka-C3, CG3777, CG31038, lncRNA:CR45595, CG6106, Rsf1, CG45218, CG43192, Pvr, ast, RN-tre, RAF2, lin, Dmtn,
CG17778, bun, Kdm3, CG12206, Msp300, Btnd, lncRNA:CR44994, Cyp6a16, CG43658, ASPP, CG1785, lncRNA:CR44727, ebd2, lncRNA:CR46336, FBgn0033075, cbt, Not1, E5, Hmx, frm, snoRNA:Psi28S-1180, Indy, r, CG9114, CG12395,
lncRNA:CR43654, Sox15, Task6, Imp, CG43293, Syx13, CG43739, Hph, Osi6, hid, CG17841, Pten, srp, lncRNA:CR44762, Jupiter, Hsc70-4, pan, tsr, CG30467, l(1)G0469, Mdh1, CG9933, nxf4, nrv3, lncRNA:CR43496,
lncRNA:CR44556, CG11145, Argk1, CG34112, H15, htk, CG13671, Dyrk2, CG31041, kni, CG11523, CG42637, Sym, otp, Mco4, Eglp4, CG5087, Csk, CG15894, Grip71, RpL28, CG9945, Duba, Dlc90F, Top1,
CG10177, CG7518, gzl, CG9752, Cnot4, CG12991, Gpdh1, mbc, CG6118, stv, Sirt4, asRNA:CR46067, DIP-epsilon, CG45086, Sfp26Ad, CG2852, bab2, CG1943, dsf, pdm2, lncRNA:CR31840, Tie, insv, bic, Drak,
lncRNA:CR44974, CG2924, tweek, FBgn0029899, asRNA:CR45895, HUWE1, Fmr1, asRNA:CR46093, CG3919, cana, Naxe, lncRNA:CR44714, His4r, not, Hil, lncRNA:CR44415, dlg1, CG17574, lncRNA:CR45949, asRNA:CR46005, mask, CG2162, CG8281, Nedd4, Ir60b,
sim, barc, Ubi-p63E, Jon65Ai, CG32590, CG1910, AIMP1, snoRNA:Psi28S-2442a, Ih, Dhpr, l(2)34Fd, CG42445, Elp1, Psf3, FBgn0259705, eIF4G2, mlt, LSm7, CG5065, Amun, Vsx1, CG9380, CG42258, D2hgdh, 5-HT1A,
CalpA, CG30466, eIF4H1, alpha-Man-Ia, asRNA:CR43957, Uhg1, Tgi, Utx, Arp3, lncRNA:CR45388, msl-3, asRNA:CR45270, Dtg, Rubicon, Chc, Top2, sens-2, CG45045, Pdp, CG3703, SoxN, Ogdh, salm, Mesh1, wuho,
CG42788, lncRNA:CR45187, mam, Flad1, Moe, CG9135, zfh1, CG17896, UQCR-Q, Ip6k, CG11122, mbt, Act5C, mRpL34, lncRNA:CR44895, CG9406, Aef1, mIF2, Nhe3, Kr-h1, PAN3, MED22, asRNA:CR44375, Su(H), CG6073,
lncRNA:CR45297, lncRNA:CR43817, Nep3, hyx, Sans, chn, CG11089, gkt, Usp7, cnc, Ufl1, Ufd1, par-1, Rx, Xrp1, svr, CG33474, Su(z)2, Mrp5, jdp, eIF4E1, mthl1, Pgd, CG2004, prage,
CG18809, luna, CG9784, Cad99C, CG12986, bsd, TfAP-2, Paics, wor, Ptp10D, CG42832, unk, VhaAC39-2, lncRNA:CR45936, CG32767, cad, koi, exex, asRNA:CR45924, FBgn0267912, aos, mir-8, kay, CG13293, ph-d,
Gbeta13F, lolal, Khc-73, CG44194, Kdm5, mms4, Nup50, Tao, Lim3, lncRNA:CR46257, ec, lncRNA:CR45939, CG33120, RpL17, CG34228, Dbct, S, Dgk, RpL37-1, Clic, Atxn7, CG16700, Rbfox1, spdi, slp1,
asRNA:CR43426, Svip, Tmem131, ewg, ps, CG8034, Calr, CG14657, hrg, Hsp23, dlp, snoRNA:Psi28S-3342, mir-4946, CG15628, dikar, Papss, Fancm, Arfrp1, lncRNA:CR44096, sli, Prp16, CG17636, lncRNA:CR45217, lncRNA:CR33987, asRNA:CR45873,
ptc, Cftr, CG8249, CG42674, Pi3K68D, ari-1, Jheh2, GXIVsPLA2, boi, Syx1A, loco, CG3594, GluProRS, Ahcy, dysf, CG43366, lobo, GstE12, CG12391, Sc2, CG11353, Sirt1, CG1578, lncRNA:CR45266, l(3)neo38,
CG11593, bbx, CG43736, pnut, ush, CG3038, Kal1, CG13743, MCU, CG32107, sgg, Fuca, B-H1, Dr, Best1, Mcm7, mei-S332, Tm1, CG6567, Traf4, Cpes, Snp, CG31928, MFS3, lncRNA:CR46075,
CG30105, Trc8, Cap-G, CG42613, lncRNA:CR43126, Tes, rg, g, ebd1, PIG-T, pic, Sema1b, tal-3A, conu, Usp16-45, CG5758, CG14710, CG13001, CG33155, CG5823, asRNA:CR44169, Syn2, Nup98-96, Dp1, Slik,
CG12024, CBP, Axud1, Sgt, lncRNA:CR44809, CG43163, msps, CG44774, Usp2, Spn, NELF-B, CG34033, kra, stck, kcc, ssx, Aduk, FBgn0003328, Vrp1, bs, CG32264, raw, RpS11, CG12541, CG3556,
CG15027, knon, sm, lncRNA:CR44717, svp, RnpS1, Nt5c, CG32486, CG15025, CG8176, Letm1, CG7692, Epp, Srx, Su(dx), CG1648, Rab30, Zasp52, FBgn0284250, CG8545, CG32795, hkb, LpR2, elB, peb,
InR, Clamp, fand, Nos, tnc, eIF2Bepsilon, ash2, vlc, beat-IIIb, Rca1, HDAC6, Mpc1, FoxK, lncRNA:CR44078, CG12054, fal, by, atl, CG15717, CG12531, CG11825, pum, CG17786, CG6051, CG12730,
Ubr1, CG11362, CG12075, Sema1a, Antp, CG42671, CG11050, CG14830, CG31650, Nuak, CG2059, NaPi-III, Nup205, VhaAC39-1, 4E-T, His3.3B, CG12237, siz, Nap1, Eip74EF, barr, pico, Dh44-R2, lncRNA:CR43498, Miga,
Rtel1, su(w[a]), Pp4-19C, lncRNA:CR44499, mtgo, CG17321, B52, CG14860, lncRNA:CR44991, rdgBbeta, btsz, Sxl, CG11714, Rac2, sei, CG14757, CCHa2, lncRNA:CR43626, FBgn0030170, lncRNA:CR46004, lncRNA:CR45321, cav, sens, klar, Dd,
snoRNA:Me28S-G3081a, MAN1, AGO1, Cnx99A, Oseg5, fwd, l(3)04053, lncRNA:CR44392, pnr, lncRNA:CR30055, Eh, sqh, Tomosyn, AdipoR, nolo, nop5, CG32813, CG6426, Mur11Da, Tlk, CHES-1-like, Ythdc1, Syx18, CD98hc, CG6700,
Hers, CG4455, FBgn0259979, CG3337, RhoGEF64C, chrb, dgt5, CG5033, mld, Usp10, Rbf, CG3061, lncRNA:CR44833, Dscam1, Chsy, CG10561, Dll, ihog, CG43814, CG13484, Nup358, Glut4EF, wap, CG11409, lncRNA:CR43650,
lncRNA:CR45363, Mvk, lncRNA:CR32582, wgn, Lim1, tyf, eyg, sob, Lasp, shot, CG14767, CG34398, Trpm, Optix, Osbp, Ankle2, homer, dock, akirin, Hsp22, CG3638, Oli, CG42327, Ir48c, CG6885,
Rcd5, Treh, Dsp1, CG31381, Raf, CG1998, ATPCL, mir-4985, Ubqn, Taf13, Ctu2, eg, ERp60, Efr, Agps, CG11964, nerfin-1, lncRNA:CR32027, Naa30A, Rab26, Sec61alpha, Top3beta, bai, CG12159, Srrm1,
frj, mthl9, snoRNA:Psi28S-1232, TTLL4B, Aprt, CG1637, CG33217, CG1640, CG7430, br, NAT1, CG2656, asRNA:CR44982, FBgn0266526, MEP-1, Kap-alpha3, retn, mab-21, HDAC1, CG46321, Mst36Fa, grh, CG3402, RabGGTb, Septin4,
sowah, CenG1A, CG7368, CG5455, Ptp61F, snoRNA:Psi18S-1347a, Slu7, lncRNA:CR44904, CG43229, nero, CG14411, fl(2)d, Tip60, Mfe2, sw, CCDC53, CG11109, CG5953, mRpL47, Caf1-180, CG9988, Ero1L, jing, vig, ems,
Lap1, Trx2, pippin, Bcat, D19B, toy, fne, sbb, wit, Pde11, lncRNA:CR42794, Dp, shep, CG9016, CG31793, Pdp1, PKD, sncRNA:204, Ziz, lncRNA:CR45267, CkIIalpha, mys, Mad, bdg, Arf1,
CG7655, CG12010, Hs3st-A, sax, Poxm, CG32645, Fer2LCH, CG9331, eEF1alpha1, CG12617, RhoU, Best2, CG32679, pnt, Tango2, lncRNA:CR44498, mRpS26, CG10055, lncRNA:CR42549, tio, tRNA:Arg-ACG-1-1, Liprin-alpha, Sin3A, fru, Fbxl7,
Tsp26A, CG3552, lncRNA:CR46085, numb, Nost, verm, EndoGI, Sdc, CG46319, ci, DopEcR, gpp, Pi3K21B, shv, trh, puc, ImpL2, CG3862, CG2017, dan, Fim, X11Lbeta, Akap200, fend, Vha13,
ey, CG10600, dmpd, Mvl, RhoGAPp190, stwl, GstS1, crb, HERC2, Iswi, Gclc, uif, wake, cactin, BtbVII, Pgi, hyd, CG10011, Hrb87F, mor, robo1, CG7453, bora, Son, CG45002,
CG32436, Lnk, Parg, CG14042, Naprt, ubl, lncRNA:CR44985, SNRPG, CG10026, CG7707, MFS14, Dys, ss, fus, Droj2, Nelf-A, smash, sea, Hsc70-3, ftz-f1, Set2, Men-b, cu, Mettl3, croc,
lncRNA:CR45463, N, KP78b, CG18766, sdt, CrebB, AMPdeam, CG5946, Cpsf160, lncRNA:CR44773, AP-1gamma, pbl, BCL7-like, Gip, TP53INP, CG3386, Trxr1, CG8929, EcR, CG33144, AspRS-m, mRpL13, Galphaq, lncRNA:CR44763, oc,
for, fok, CG2310, pk, CG5828, seq, Lac, rau, lncRNA:CR45265, Osi2, CG8173, Meltrin, ERR, Moca-cyp, pasi2, NFAT, Sema2a, lncRNA:CR43644, lncRNA:CR45637, RpS5a, corto, CG13204, IntS6, CG3308, Kank,
14-3-3zeta, CG42404, Cdk4, mei-P26, CG5853, hts, CG5388, CkIIbeta, CG9920, Cortactin, lncRNA:CR45559, lncRNA:CR45609, Gdap2, kkv, Galphai, CG10232, CG8870, Abl, Syt12, G9a, FBgn0004364, Nsf2, CG13949, CG32301, Act42A,
CG9628, PpV, raskol, FBgn0015393, CG4970, cpo, HP5, Poc1, CG13339, CR15345, lncRNA:CR44339, CG14610, CG9902, porin, Mccc1, hppy, Sar1, CG8861, crc, CG9399, CG12605, Nemp, lola, nrv1, Desat1,
CG44001, CG9514, imd, CG13928, Tbc1d8-9, Eno, Pez, Evi5, CG2082, RpS19a, TAF1B, CG32104, arr, grn, Ranbp16, Nrx-1, CG1806, Mkp3, lncRNA:CR44528, Prx6c, btd, Abd-B, Cnx14D, jagn, CG7227,
CG6040, Pde8, Snoo, CG17068, Gp150, Ank2, asRNA:CR44107, MED8, tau, mthl14, lncRNA:CR43459, Amt, Invadolysin, Pdk1, heca, CG1440, Sec61gamma, CG5715, ATPsyngamma, CG7556, scramb1, dpr18, hth, Mlf, pyd,
Nlg4, CG11608, SpdS, Rpn8, kdn, wg, asRNA:CR43889, swm, SP555, Fs, fray, SNF4Agamma, Fur2, asRNA:CR45008, puml, put, asRNA:CR44018, lncRNA:CR45916, Ppa, egh, lncRNA:CR43918, AP-1sigma, alt, CG4991, Unr,
FBgn0050497, dpp, CG10947, smg, CG3961, Frl, asRNA:CR45281, Spn42Da, CG14408, LanB2, ocm, Sbat, slp2, Csp, pdgy, CG3520, lncRNA:CR45755, en, vri, Ocrl, Tet, CG4678, E(spl)mdelta-HLH, Usp1, lncRNA:CR46258,
ine, Hnf4, Rpp20, osi, eas, Ifrd1, CG15824, CG17544, Ald1, CG11444, hh, Mcr, Rab14, CG9171, CG10864, cpa, CG9008, cwo, CG9806, HSPC300, l(2)gl, Atg18a, twin, CG7029, Mtl,
conv, spri, CG7379, CG33995, px, CG3764, gem, CG30419, CG1575, Dhit, asRNA:CR43609, shn, csw, Hacd2, Hcf, Osi8, lncRNA:CR45640, Wdr62, Hr78, lectin-22C, twit, Poxn, Enoph, E(spl)m3-HLH, lncRNA:CR44539,
HPS4, CG3679, psq, Trf2, dachs, BBS1, CG7878, salr, bark, CG33932, CG4119, Fer3, Ubi-p5E, Usp5, sol, Gug, CG32772, MESK2, CG43954, Cdc42, Atet, CG46314, Atu, NTPase, CG5611,
lawc, cic, mav, lncRNA:CR44489, Hr3, Keap1, JIL-1, Samuel, mRpL53, Eaf, Cpr, Ythdf, mirr, tant, tal-2A, Secp43, CG11811, mir-9374, lva, Coop, Ubc6, cmet, crq, CkIalpha, CG42268,
CG31140, CG42806, CG6983, larp, CG31176, lncRNA:CR44769, CG34015, CG34345, Dab, foxo, Dfd, jp, tun, ct, PAN2, pigs, Nup44A, Ppcs, Fas1, RanBPM, nesd, Chi, rush, CG5938, CIAPIN1,
BicD, Spf30, pb, lncRNA:CR45400, PRAS40, sky, SCCRO3, pros, skd, Diedel, lncRNA:CR46009, RpL30, CG3918, rudhira, Chchd2, p38b, CG8814, CG13912, Abp1, msk, ths, FBgn0003888, asRNA:CR45143, tara, FBgn0259704,
P5cr-2, CG18467, mthl5, egg, Rab23, REPTOR-BP, CG15784, Bx42, RapGAP1, THADA, Kdm4B, Nmdmc, Prx6a, polo, Akt, Rala, CG42340, P5CDh1, dve, SH3PX1, Rab5, CG9663, CG44000, dnc, tyn,
CG42709, Itpr, lncRNA:CR45196, Tob, mura, retm, ago, Afg3l2, CG5674, sano, lncRNA:CR44679, snoRNA:Me28S-A2113, alph, Asx, sgl, CG4511, mthl3, FASN1, CG5973, CG10209, orion, Elba2, CG33111, CG3163, Rga,
TAF1C-like, asRNA:CR43425, CG13501, Caper, Nop10, lncRNA:CR45540, bi, Vajk3, FBgn0263039, lncRNA:CR46006, ovo, dsx, Gapvd1, Asap, CG5877, lncRNA:CR44831, Fatp3, Glyp, EDTP, Snx27, Rrp40, CG6878, gudu, CG17724, MFS10,
Lztr1, abd-A, simj, Nop17l, lncRNA:CR44411, CG7582, Sqor, Bicra, ttk, PMCA, ND-B8, Ace, Tim17b1, Adar, COX7C, mir-954, CG14990, ATP8B, Axs, CG1486, sina, Gycalpha99B, DnaJ-H, brk, CG15601,
CG17327, scny, lncRNA:CR45018, lncRNA:CR44933, CG6465, Rbp, Gfat2, Pkc98E, Sp1, Npc2b, Oatp74D, Hasp, Teh1, TRAM, CG42741, CG12268, CG2926, Pka-C1, CG10949, CG7966, CG10602, CG15465, CG5149, Tmhs, fkh,
CG8635, Tmem214, CG4467, CG4766, Shrm, lok, RecQ5, REPTOR, CG3277, mir-34, ATPsynE, wnd, CG1677, Fer1HCH, lncRNA:CR44713, Flo2, CG13698, lncRNA:CR45530, subdued, PRL-1, Eip75B, CG5721, Nup93-1, asRNA:CR45891, KP78a,
Gga, disco-r, melt, nub, Gli, CG6333, wrd, rib, Vsx2, tal-1A, Usp15-31, apt, fy, mamo, Agpat3, Dph2, Gr97a, FBgn0001981, mir-279, Ccdc114, Psc, Cka, vnd, sofe, Gyf,
CstF64, Vha68-2, Rpt3, Rab7, Esyt2, NetA, nord, lncRNA:CR44938, Blimp-1, app, kuk, Tnks, dac, Ack-like, CG32638, RpL23A, ACOX1, CG7781, klu, CG5377, CG9281, tal-AA, lbe, CG14186

Factor: Q9NI49
